abnormal pericardium morphology
Mus musculus (genes given as human orthologs), Harmonizome dataset MPO Gene-Phenotype Associations

any structural anomaly of the fibroserous membrane covering the heart and beginning of the great vessels (Mammalian Phenotype Ontology, MP_0000288)

Link: http://www.informatics.jax.org/searches/Phat.cgi?id=MP:0000288
Set type: phenotype
Association: gene-phenotype associations from phenotyping studies of knockout mice
Measurement: association by various assays depending on phenotype

Genes (215):
TMEM100, RYR2, EP300, TAL1, TBX4, MUS81, RTEL1, ECE1, TGFBR2, FLRT2, PTPN11, CTBP2, KCNH2, TGFBR1, TMOD1, HAS2, SLC8A1, RUNX1, PTPRB, GATA1, F2, ITGAV, APH1A, HAND2, HAND1,
DYNC2LI1, SHC1, ADAM10, KIAA0586, ENG, GRK2, PARVA, TSC1, IFT88, KDM6A, AGO2, REV3L, DLL4, ABI1, F3, GTF2IRD1, NOTCH1, CD36, AIP, ZFPM1, SENP2, NCOA6, PKD2, NRG1, UBR5,
AKAP13, GAB1, XBP1, RXRA, MYC, QKI, LEMD3, POFUT1, WNK1, RASIP1, MGRN1, KIF3B, HIRA, NOTCH2, FOSL1, PDPN, SPEG, VCAM1, MRTFB, RAMP2, TBX3, SHOX2, SETD2, PIP5K1C, TBX2,
RTTN, TCF7L1, JAG1, ELP1, TGFBR3, MAPK7, HOXB4, C2CD3, OSR1, TCF21, AXIN1, MB, RHEB, LATS2, CXADR, UBE4B, FUZ, KMT2B, TBXT, PKD1, FOXO1, CFLAR, SMN1, HOPX, INTU,
LPAR4, RB1, FN1, SOX7, JARID2, PTPRJ, CDH5, RPGRIP1L, CASP8, LMO2, MED1, DES, DISP1, NFATC1, ITGA4, FOXH1, TDG, GLRX3, TNNT2, NACA, HHEX, TFAP2A, EPOR, FLT4, EPO,
TFRC, IFT38, ADGRG6, HSPG2, MYO18B, NSDHL, CBFB, ARID1A, SMO, PDGFRA, F2R, TTN, TCEA1, KIF3A, FBXW7, CSNK2A1, GTF2I, TMSB4X, HEG1, NODAL, SMAD1, DLX3, NKX2-5, RSPO3, MAP3K7,
PKP2, PPP3R1, NCSTN, MIB1, BRAF, RNF7, ERG, ADM, GATA2, MECOM, NUMB, XIAP, JUP, PNPLA6, FBXL5, ZFP36L1, DAAM1, CYP51A1, NR6A1, TBX5, SPINT1, CFL1, CCDC160, MKS1, GLI3,
GNA13, PTEN, DNMT3L, POR, NF1, PAXIP1, KRAS, ETV6, S1PR1, CYP26A1, MAP2K5, WASF2, CCM2, HSD17B7, FHOD3, HIF1A, UBP1, WT1, MYOCD, CEP41, EFNB2, NPRL3, ITGB1, MRTFA, GLMN,
ACVRL1, SOS1, MYL7, HDAC7, RAD51D, ITGB8, CDH2, FBN1, IFT57, TBX18, NUP133, RAF1, ANKRD17, ZFPM2, TFPI
